# PRDM4 (PR/SET domain 4)

Organism: Homo sapiens
Source: ChEA3 tissue library, circulatory
Content: genes co-expressed with the factor in samples of this tissue

Co-expressed genes (300):
NOP14, ALKBH1, LSG1, PALB2, EIF4G1, TDRD7, NOL11, TRIM26, XPO5, IFI16, TRIM25, CDK5R1, PTBP1, BRAP, RP11-1277A3.2, LRRC59, ATXN1L, CMTR1, RIGI, DGCR8, IFNA20P, USP18, ACR, DCLRE1CP1, TRPM1,
IFIH1, OASL, MYD88, JAK1, DNAJC11, SUPT6H, CLEC9A, YTHDF2, ABCB11, OAS3, EIF4H, TEKT1, UTP25, BRPF1, KDM4D, CMPK2, AMER1, SQSTM1, WDR75, MX1, TECTA, RP11-177C12.1, IFIT1, HERC6, CDC42EP1,
MC5R, ELF4, OAS1, CDV3, SAP130, SMTNL1, GPR75, ZBTB39, CEACAM20, FBXO39, UTP18, HELZ2, IRF7, SLC8A2, RRH, NPBWR1, ARL14, OR7E115P, RSAD2, RP9, IPPK, FAM24B, OAS2, KCMF1, SNAPC1,
RRP12, IFIT3, RPS20P23, PPRC1, TRIM21, CSRNP2, IFI6, RNF148, SPMIP4, AP3D1, PRDM10, ADAR, SRMS, USP36, ISG15, MIA-RAB4B, UBQLN4, NHLH1, CYP1A1, CANX, EIF2B5, DHX37, TGFBRAP1, RP11-686D22.3, CFAP45,
FCF1P2, OR2K2, POLR3C, ATP2B3, LRPPRC, CUZD1, USP7, SLC35G2, NUP98, GPATCH1, PALM2AKAP2, TWNK, CCNB3, TRIM14, DDX60L, CNKSR1, ATE1OSP, SRP68, LRIT3, RAD23BP3, SMIM23, DDX21, NLRP9, RTP4, DASS-161H22.6,
EIF4G2, EPSTI1, PNPT1, MCM3AP, IL17RB, RP11-456N14.6, NMT1, ZBTB49, INO80, MYOF, SHISA5, GRIK4, ACIN1, EIF4A1, NMI, EPHA2, DRICH1, DDX60, NUP153, ZCCHC18, MERTK, DDX42, KRT10-AS1, RP11-564D11.3, ARMCX5,
MRPL9, ZRSR2P1, RIPOR1, MAJIN, RAD21L1, ETV7, SRP72, ARHGAP29, FAM194C, RP4-641G12.3, SNRNP200, PGBD1, CBX1P3, PITPNA, KDR, ATF4, ERN1, RASA3, DCLRE1A, NXF5, RP11-113K21.3, TAP2, MSN, IFIT5, GNAT1,
BMS1, N4BP1, PTPN1, NXF1, HMGA1, EPHA8, CAD, ZNFX1, REPIN1, PARP12, MTNAP1, SHLD3, NFRKB, ATRIP, HSD3B2, CHCHD4, FAM168B, HNRNPK, JADE3, FUT7, SHFL, SERPINB8, CD274, DDX31, FERMT3,
RP1-102E24.6, DTX3L, SAMD9, VPS37C, RELA, NVL, MAPK1, NOL10, TIGD4, ALX1, NOL7, IP6K1, HNRNPC, SLC10A5, AKAP3, GDF15, CUL1, PNO1, SART3, TAF7L, SOX7, STRN4, PPP1R15A, RAI14, UBE2Q1,
SP6, MROH8, RP11-476C8.2, ZMYND8, VWA3A, SLC25A28, EGFL7, SH2D4B, IFITM1, WASHC2A, BRPF3, ADPRS, PATL1, PRPS1P2, SAFB, GOLGA1, PARP10, HSPA9, HSF5, POLR2B, CEP104, GJB4, ZNF618, ALKBH8, SLC38A3,
MTOR, TAS2R5, JOSD1, BRD2, PPP1R18, BAZ1B, SEC14L1, RP11-108F13.2, NOTCH1, SNAPC4, OOSP1, NEURL3, SUPT5H, HSP90AB1, FAF2, BATF2, RNF40, NELFA, CLP1, IL4I1, CTNNA1, SRSF2, ODAD2, ZBTB9, GTPBP4,
SLC25A13, LAMB1, GPATCH4, AJUBA, LLNLR-304A6.2, CAMSAP1, TSR1, RP11-55J15.2, UNC5CL, ZNF285BP, SLC5A11, INPP1, SND1, HPDL, TRAPPC10, C9, HSPA5, GMEB2, RNF133, STYK1, CTRB1, AMH, CTRB2, TRAV13-2, STX1A
